PMC9538974-JCB 202111137 TableS3.xlsx-AD16 EX527 Up Genes GO BP-Unnamed 111
Homo sapiens, Enrichr library Rummagene signatures

Study: PMC9538974
Set type: gene sets mined from supplementary tables of open-access papers
Resource: https://rummagene.com/

Labelled up (20):
- ARAP1 (ArfGAP with RhoGAP domain, ankyrin repeat and PH domain 1)
- ARNT2 (aryl hydrocarbon receptor nuclear translocator 2)
- ATP2B1 (ATPase plasma membrane Ca2+ transporting 1)
- FKBP4 (FKBP prolyl isomerase 4)
- GAPDH (glyceraldehyde-3-phosphate dehydrogenase)
- GCN1 (GCN1 activator of EIF2AK4)
- GLRB (glycine receptor beta)
- GSDME (gasdermin E)
- LSS (lanosterol synthase)
- MBD2 (methyl-CpG binding domain protein 2)
- MEF2A (myocyte enhancer factor 2A)
- MEGF10 (multiple EGF like domains 10)
- MET (MET proto-oncogene, receptor tyrosine kinase)
- MTSS1 (MTSS I-BAR domain containing 1)
- PDLIM5 (PDZ and LIM domain 5)
- TIPE3 (TNF alpha induced protein 8 like 3)
- TP53BP2 (tumor protein p53 binding protein 2)
- TRPM7 (transient receptor potential cation channel subfamily M member 7)
- ULK2 (unc-51 like autophagy activating kinase 2)
- VPS18 (VPS18 core subunit of CORVET and HOPS complexes)
